Organism: Homo sapiens
Source: MSigDB 2026.2.Hs, Human Phenotype Ontology

Members (33):
- ABCD1 (ATP binding cassette subfamily D member 1)
- ABCD4 (ATP binding cassette subfamily D member 4)
- AIRE (autoimmune regulator)
- ALDH4A1 (aldehyde dehydrogenase 4 family member A1)
- AMN (amnion associated transmembrane protein)
- BAG3 (BAG cochaperone 3)
- CASP10 (caspase 10)
- CBLIF (cobalamin binding intrinsic factor)
- CCND1 (cyclin D1)
- CUBN (cubilin)
- DLAT (dihydrolipoamide S-acetyltransferase)
- FAS (Fas cell surface death receptor)
- FASLG (Fas ligand)
- GRM7 (glutamate metabotropic receptor 7)
- GUCY2C (guanylate cyclase 2C)
- HLA-DQA1 (major histocompatibility complex, class II, DQ alpha 1)
- HLA-DQB1 (major histocompatibility complex, class II, DQ beta 1)
- LMBRD1 (LMBR1 domain containing 1)
- MMAA (metabolism of cobalamin associated A)
- MMAB (metabolism of cobalamin associated B)
- MMACHC (metabolism of cobalamin associated C)
- MMADHC (metabolism of cobalamin associated D)
- MMUT (methylmalonyl-CoA mutase)
- MTHFD1 (methylenetetrahydrofolate dehydrogenase, cyclohydrolase and formyltetrahydrofolate synthetase 1)
- MTR (5-methyltetrahydrofolate-homocysteine methyltransferase)
- MTRR (5-methyltetrahydrofolate-homocysteine methyltransferase reductase)
- PRDX1 (peroxiredoxin 1)
- RNF13 (ring finger protein 13)
- SIM1 (SIM bHLH transcription factor 1)
- SLC19A1 (solute carrier family 19 member 1)
- SLC52A1 (solute carrier family 52 member 1)
- TCN2 (transcobalamin 2)
- TTR (transthyretin)

Set: HP_ABNORMAL_CIRCULATING_VITAMIN_B_CONCENTRATION
Abnormal circulating vitamin B concentration. The concentration of one or more B vitamins is outside the reference range. []
Exact source: HP:0004340
